NR1H2 and NR1H3-mediated signaling
Homo sapiens, Harmonizome dataset Reactome Pathways 2024

Link: https://reactome.org/PathwayBrowser/#/R-HSA-9024446
Set type: pathway
Association: protein-pathway associations from curated pathways
Measurement: association by literature curation

Genes (47):
FASN, HDAC3, RXRB, PLIN1, MYLIP, AGO1, PCK1, ANGPTL3, KDM1A, APOC2, ARL4C, EEPD1, ABCA1, SCD, TBL1XR1, APOD, MOV10, KDM4A, TBL1X, TNRC6A, NCOA1, GPS2, PLTP, NCOR1, KDM3A,
AGO3, CETP, RXRA, FABP6, NR1H3, ABCG5, APOE, SREBF1, ABCG8, APOC4, UGT1A3, NRIP1, AGO4, NCOR2, NR1H2, TNRC6B, APOC1, EP300, TNRC6C, ABCG1, AGO2, KDM1B
